brexanolone metabolic process (GO:0062173)
Mus musculus, miEAA, GO Annotations indirect mature

microRNAs (1):
- mmu-miR-17-5p
